Organism: Candida tropicalis MYA-3404
Source: Gene Ontology annotations
Aspect: cellular component
Evidence codes: IEA electronic annotation

Genes annotated directly (2):
- SPC2: part of, IEA
- SPC3: part of, IEA

GO term: signal peptidase complex
A protein complex that is located in the endoplasmic reticulum membrane and cleaves the signal sequence from precursor proteins following their transport out of the cytoplasmic space.
Identifier: GO:0005787
Parent terms: is a membrane protein complex; is a endoplasmic reticulum protein-containing complex; is a serine-type endopeptidase complex; part of endoplasmic reticulum membrane
